Organism: Homo sapiens
Source: DSigDB
Evidence: text mining of abstracts

Genes named with it (2):
- TAF8 (TATA-box binding protein associated factor 8): PMID 22024240, 22397499, 22026756, 24134187, 20795733, 24185703
- NT5C2 (5'-nucleotidase, cytosolic II): PMID 21360614, 24456211, 24456211, 24875480, 20846508, 25061727

Compound: Deoxyguanylic acid
